Organism: Homo sapiens
Source: Enrichr library Rummagene signatures
Set type: gene sets mined from supplementary tables of open-access papers
Resource: https://rummagene.com/

Labelled up (381):
ABAT, ABCA6, ABCD2, ABLIM2, ABLIM3, ACSL1, ACTR2, ADAM32, ADH1A, ADH1B, ADH1C, ADM2, ADPRH, ADRA1B, AKAP12, ALOX15B, ALOX5AP, AMY1A, AMY1B, AMY1C, AMY2A, AMY2B, ANGPT1, ANGPTL1, ANGPTL4,
ANKRD1, ANO3, ANTXR1, AOC3, APBB2, APOC3, APOD, AQP9, AREG, ARFIP1, ARHGAP26, ARL4A, ARMC12, ARMC2, ARMC8, ASPN, ATP1A2, AZGP1, AZI2, B3GALT2, BATF, BCAT1, BIRC8, BLK, BPNT1,
BRWD1, BTN2A1, BTN2A2, BTN2A3P, C5AR1, CACNG1, CADM3, CALCRL, CAPN10, CARD9, CBS, CBX3, CCDC158, CCDC68, CCN2, CCPG1, CCT6B, CD163, CD164, CDH15, CDKL5, CES1, CES1P1, CHORDC1, CHST1,
CHST2, CLMN, CNR1, CNTNAP5, COL28A1, COL4A4, COX6A2, CPPED1, CRLF1, CTAGE1, CTAGE15, CTAGE4, CTAGE6, CTAGE8, CTAGE9, CTH, CXXC4, CYP19A1, CYP1A1, CYP24A1, CYP27A1, CYP3A43, CYP3A5, DAAM2, DCN,
DDAH1, DHRSX, DKK1, DNAJB4, DNAJC6, DPT, DPY19L1, DPYSL3, DRAXIN, DUSP1, DUSP11, DUSP23, EGR2, EXPH5, FAM151A, FAM222B, FAM228B, FAM43A, FBXO10, FCRL6, FERMT2, FGD4, FKBP5, FMO2, FMO3,
FOXO1, FOXO3, FPR1, FRAS1, FRK, FRY, GADD45A, GADD45B, GARIN5A, GCLC, GDF6, GDPD1, GJD3, GLDC, GLIS2, GLS, GMFG, GOLIM4, GPALPP1, GPAM, GPX7, GREM1, HBP1, HENMT1, HERC3,
HES7, HIF1A, HIP1R, HOXB7, HS6ST3, HSD11B1, HYCC1, ICA1, IFITM10, IGF2, IL18R1, IL1R2, IL20RB, IL6ST, INHBB, INHBE, IRS2, ITGA10, ITGA2, ITIH3, JMY, JPH2, KCNB1, KCNIP3, KCNJ16,
KDM7A, KIAA0408, KRIT1, KRT5, LACC1, LAMA1, LCE3A, LCE3B, LCE3C, LCE3D, LCE3E, LEPR, LHFPL5, LMBR1, LPAR6, LSP1, LTBP1, MAMDC2, MAP3K8, MATN3, MCTP1, MFAP4, MIA2, MIPOL1, MKX,
MMP15, MMP7, MOB3B, MORF4L2, MPLKIP, MSN, MT1X, MT2A, MTMR3, MXD4, MYBPC3, MYO15A, MYO3A, NANOS1, NDST1, NEDD9, NEXN, NID2, NIPAL2, NKD1, NOTCH4, NPHS2, NPR3, NRCAM, NUDT4,
OLAH, OMD, OR4A15, OR4D6, OSBPL10, OXR1, P2RX2, PALM, PAPPA2, PARD6B, PARG, PCDH19, PCDH9, PCLO, PCNX1, PDE6A, PDK4, PDZD2, PEDS1, PEDS1-UBE2V1, PER1, PF4, PF4V1, PHACTR2, PIK3R1,
PIP, PLCL1, PLEKHA1, PLEKHA7, PLXNA2, PMAIP1, PPARGC1A, PRDM1, PRDM5, PREX2, PRL, PROC, PRRX2, PRXL2A, PTGS1, PTPRO, RAB11FIP1, RAB18, RANBP3L, RBM24, RBMS1, RELN, REPS2, RFTN2, RGS18,
RGS2, RIPOR2, RMDN2, RNF207, ROS1, SAA1, SAA2, SAMD4A, SAMSN1, SELENOP, SERPINA3, SERPINI1, SESTD1, SH2D1A, SH3BGRL2, SHPRH, SIX1, SLC16A6, SLC17A5, SLC19A2, SLC22A15, SLC22A2, SLC26A2, SLC30A2, SLC30A7,
SLC38A1, SLC38A6, SLC43A2, SMARCA2, SMOC1, SMPD3, SNRPC, SON, SORT1, SP140, SP140L, SPAAR, SPATA9, SPINK1, SPINT2, SRD5A2, SRP19, SRRM3, ST3GAL5, STAC2, STARD13, STC2, STK38L, STON2, STRA6,
STXBP5L, SUGCT, SULT1C2, SUPV3L1, SURF4, SVEP1, TAF5L, TAF8, TBC1D19, TBC1D31, TCL1B, TDRD9, TENM4, TFAP2C, TGFB2, THBD, TIGAR, TIMP4, TIPE3, TLK2, TLR2, TMEM100, TMEM192, TMEM259, TMEM267,
TMEM37, TMTC1, TNFAIP6, TNNI2, TPO, TREM1, TRIM63, TSC22D3, TSEN15, TUG1, TUT7, UBAP2L, UBTD2, UGGT2, UGT1A6, ULBP1, ULBP2, ULBP3, UNC5B, UPF3A, WBP1L, XIAP, XIRP2, YWHAZ, ZBTB16,
ZBTB38, ZC2HC1A, ZC3H7B, ZDHHC21, ZNF260, ZNF880

Set: PMC5589808-41598 2017 10983 MOESM4 ESM.xls-VENN OS Vs CNT UP TG1 O-GeneSymbol
Study: PMC5589808
